Disease: Thrombocythemia 2
Species: Rattus norvegicus
Database: Rat Genome Database disease ontology annotations
Identifier: DOID:9007879
Synonyms: THCYT2
Parent terms: is a thrombocytosis
Evidence codes: ISO sequence orthology

Genes annotated directly (1):
- Mpl (MPL proto-oncogene, thrombopoietin receptor): ISO from OMIM; ISO from ClinVar PMID:14764528
